Organism: Mus musculus (genes given as human orthologs)
Source: Harmonizome dataset MPO Gene-Phenotype Associations
Set type: phenotype
Association: gene-phenotype associations from phenotyping studies of knockout mice
Measurement: association by various assays depending on phenotype

Genes (11):
ARHGAP35, ARX, BHLHE22, DCC, DCLK1, DRAXIN, GLI3, LHX5, MAP1B, NTN1, PRDM8

Gene set: absent hippocampal commissure
absence of the triangular subcallosal plate of commissural fibers resulting from the converging of the right and left fornix bundles which exchange numerous fibers and which curve back in the contralateral fornix to end in the hippocampus of the opposite side (Mammalian Phenotype Ontology, MP_0008223)
Link: http://www.informatics.jax.org/searches/Phat.cgi?id=MP:0008223
